Organism: Homo sapiens
Source: Enrichr library PFOCR Pathways 2023
Set type: genes read from a pathway figure of a published paper
Resource: https://pfocr.wikipathways.org/

Genes (14):
- AKT2 (AKT serine/threonine kinase 2)
- MAPKAPK2 (MAPK activated protein kinase 2)
- PDK1 (pyruvate dehydrogenase kinase 1)
- BAD (BCL2 associated agonist of cell death)
- MDM2 (MDM2 proto-oncogene)
- HIF1A (hypoxia inducible factor 1 subunit alpha)
- RHEB (Ras homolog, mTORC1 binding)
- AKT1 (AKT serine/threonine kinase 1)
- MTOR (mechanistic target of rapamycin kinase)
- TSC1 (TSC complex subunit 1)
- TSC2 (TSC complex subunit 2)
- MYC (MYC proto-oncogene, bHLH transcription factor)
- ILK (integrin linked kinase)
- PTEN (phosphatase and tensin homolog)

Set: PMC4467640 F1
Study: PMC4467640
